Organism: Aspergillus nidulans FGSC A4
Source: Gene Ontology annotations
Aspect: biological process
Evidence codes: IBA biological aspect of ancestor; IEA electronic annotation

Genes annotated directly (4):
- ANIA_03681 (Fe2+/Mn2+ transporter): involved in, IEA
- ANIA_04814 (TMEM165/GDT1 family protein): involved in, IBA
- ANIA_04990 (VIT1/CCC1 transporter family protein): involved in, IEA
- ANIA_05633 (uncharacterized protein): involved in, IEA

GO term: manganese ion transmembrane transport
A process in which a manganese ion is transported from one side of a membrane to the other by means of some agent such as a transporter or pore.
Identifier: GO:0071421
Synonyms: manganese ion membrane transport; transmembrane manganese transport
Parent terms: is a manganese ion transport; is a monoatomic cation transmembrane transport
